Set: cd300a
Organism: Homo sapiens
Source: Harmonizome dataset GeneRIF Biological Term Annotations
Set type: biological term
Association: gene-biological term associations from literature-supported statements describing functions of genes
Measurement: association by literature curation

Genes (13):
- EOMES (eomesodermin)
- MYD88 (MYD88 innate immune signal transduction adaptor)
- CD300A (CD300a molecule)
- PTPN6 (protein tyrosine phosphatase non-receptor type 6)
- TNF (tumor necrosis factor)
- CD300C (CD300c molecule)
- TLR7 (toll like receptor 7)
- TLR9 (toll like receptor 9)
- TICAM1 (TIR domain containing adaptor molecule 1)
- FCGR2A (Fc gamma receptor IIa)
- PTPN11 (protein tyrosine phosphatase non-receptor type 11)
- IFN1@ (interferon, type 1, cluster)
- KIT (KIT proto-oncogene, receptor tyrosine kinase)
